# ZNF775 (zinc finger protein 775)

Organism: Homo sapiens
Source: ChEA3 tissue library, adipose
Content: genes co-expressed with the factor in samples of this tissue

Co-expressed genes (300):
TCEA2 PTOV1 TAB1 LMF2 NELFB TRMT2A CCDC61 NOC4L SGTA COASY PYCR2 FUZ RHOT2 HMG20B SCNN1D KLHL17 NTHL1 PGLS CORO1B LRRC45 RABL6 PCSK4 NDOR1 SGSM3 KEAP1
ZFPL1 TMEM161A GPS1 CCDC22 CCDC124 POLRMT DDRGK1 MEN1 RANBP3 WBP2 UBXN6 EPN1 CEP131 HSPBP1 UBE2J2 RBM42 RFNG ZDHHC1 TOR2A JOSD2 HCFC1R1 PAXX ESS2 C11orf68 INTS11
CAVIN3 ZBTB17 FZR1 HDAC10 ZNF213 CCDC102A REEP4 ATP13A2 ATP6V0C PEX11G DUS1L CTB-50L17.10 UCKL1 TMUB1 TMEM129 LHPP SCYL1 RHBDD3 TMEM39B PFKL NFKBIB RBCK1 YJU2 KRABD3 TFPT
ZFPM1 TMEM175 INPPL1 DDX54 MIB2 CLTB KATNB1 OTUD5 MAP3K10 MED24 MLST8 BAD ALDH16A1 ENKD1 MUS81 ZNRD2 GPR108 ZNF446 PRKCSH TCF3 GTF2F1 SPOUT1 RABAC1 FAAP20 LRSAM1
SIX5 RP4-583P15.15 PIGQ ZNF467 GALK1 BCL2L12 RTKN C1orf35 LEMD2 SLC2A4RG ZNF282 LENG1 ZNF768 EXOSC5 GNB2 TEX264 DENND6B CTF1 GUK1 ZNF579 DCAF15 SCAMP3 RTL8C PRDX5 PRXL2B
FBF1 MOSPD3 TBKBP1 HEXIM2 SCRIB UBE2M PPP4C NECTIN2 PANK4 BAIAP2L2 RUSF1 TRMT1 MIR1199 IDUA INPP5E ACD CSNK1G2 SUGP1 FAM89B TELO2 APBA3 DALRD3 LIME1 ZFTRAF1 AJM1
EVI5L SIRT6 TUT1 FAM234A SLC75A1 ZNF707 RAD23A TOLLIP ATG4B TRIP6 ZDHHC12 DAZAP1 PELP1 TOP1MT CIAO3 CPTP MLLT1 TLE5 GET4 THOC6 TMEM259 ACTR1B RNF126 STK25 CAPN10
CPSF1 MRPL53 STRA13 SF3A2 RFXANK FKBP8 CHTF18 ARAF PPP1R12C ABHD17A SEPTIN5 PRCC RBM10 CDK2AP2 SSBP4 ATP13A1 NCAPH2 DAPK3 DNAJC4 PPP1R16A DMPK TSR3 LRWD1 SPAG7 WDR83
GMEB2 SMPD4 PRMT1 NAGLU ZNF524 NYAP1 RAB11B TSC22D4 NUBP2 LZTR1 CHERP LRRC56 KIAA2013 TRIM28 RING1 FBXL15 ZDHHC8 COPE MZT2B PPP1R26 MYPOP ZNF784 DDX41 BTBD2 STK11IP
IMP4 E4F1 EMD QTRT1 GPAA1 TRMT61A MRPL4 ZNF576 HSPB1 PPP1R3F AXIN1 SLC33A2 ZNF865 PAF1 RHPN1 CRIP2 YIPF3 RABEP2 MRPL38 TMEM147 CHCHD6 RNPEPL1 RP11-5A19.5 FASTK CXXC1
CHMP1A BRICD5 ENTPD6 FIZ1 GTPBP6 SCAF1 FBXL8 DGCR2 RAB3IL1 GSTP1 RNF167 RNF208 CACNB3 SNAPC4 SDHAF1 LRRC75B PUF60 ENTREP3 TRABD UCN POLL ROGDI SLC38A10 FBXL6 LONP1
HDAC11 NT5M TSC2 NDUFV1 DPP7 PEX14 DYRK1B YIPF2 RUSC1 SLC22A17 RAB40C TMEM79 ARSA SLC25A6 IL34 RHOC ATG9A MMP17 GORASP2 GLI4 TSEN34 LIN7B NELFA PTMS ZNF358
